Gene set: erbb
Organism: Homo sapiens
Source: Harmonizome dataset GeneRIF Biological Term Annotations
Set type: biological term
Association: gene-biological term associations from literature-supported statements describing functions of genes
Measurement: association by literature curation

Genes (43):
- ADAM15 (ADAM metallopeptidase domain 15)
- AKT1 (AKT serine/threonine kinase 1)
- BRAF (B-Raf proto-oncogene, serine/threonine kinase)
- CCND1 (cyclin D1)
- CDH1 (cadherin 1)
- CDKN1A (cyclin dependent kinase inhibitor 1A)
- DUSP3 (dual specificity phosphatase 3)
- EGF (epidermal growth factor)
- EGFR (epidermal growth factor receptor)
- ERBB2 (erb-b2 receptor tyrosine kinase 2)
- ERBB3 (erb-b2 receptor tyrosine kinase 3)
- ERBB4 (erb-b2 receptor tyrosine kinase 4)
- ERRFI1 (ERBB receptor feedback inhibitor 1)
- ESR1 (estrogen receptor 1)
- ESR2 (estrogen receptor 2)
- FASN (fatty acid synthase)
- GPER1 (G protein-coupled estrogen receptor 1)
- JUN (Jun proto-oncogene, AP-1 transcription factor subunit)
- KCNH1 (potassium voltage-gated channel subfamily H member 1)
- KRAS (KRas proto-oncogene, GTPase)
- L1CAM (L1 cell adhesion molecule)
- LRIG1 (leucine rich repeats and immunoglobulin like domains 1)
- LRIG3 (leucine rich repeats and immunoglobulin like domains 3)
- MET (MET proto-oncogene, receptor tyrosine kinase)
- MIR125A (microRNA 125a)
- MIR141 (microRNA 141)
- MIR200A (microRNA 200a)
- MIR200B (microRNA 200b)
- MIR200C (microRNA 200c)
- MIR429 (microRNA 429)
- MTOR (mechanistic target of rapamycin kinase)
- MUC1 (mucin 1, cell surface associated)
- MUC4 (mucin 4, cell surface associated)
- MYC (MYC proto-oncogene, bHLH transcription factor)
- NF2 (NF2, moesin-ezrin-radixin like (MERLIN) tumor suppressor)
- NRG1 (neuregulin 1)
- NUCLEOLIN (nucleolin multifunctional protein)
- PA2G4 (proliferation-associated 2G4)
- PGR (progesterone receptor)
- PIK3CA (phosphatidylinositol-4,5-bisphosphate 3-kinase catalytic subunit alpha)
- SPRY2 (sprouty RTK signaling antagonist 2)
- SRC (SRC proto-oncogene, non-receptor tyrosine kinase)
- STAT3 (signal transducer and activator of transcription 3)
